Organism: Saccharomyces cerevisiae S288C
Source: Saccharomyces Genome Database phenotype annotations

Genes whose perturbation gives this phenotype (44):
- ADY2 (Ady2p): null, classical genetics PMID:28606754
- ARN2 (siderophore transporter): null, systematic mutation set PMID:28428821
- BMH1 (14-3-3 family protein BMH1): null, systematic mutation set PMID:28428821
- CIK1 (Cik1p): null, systematic mutation set PMID:28428821
- CKB2 (casein kinase 2 regulatory subunit CKB2): null, systematic mutation set PMID:28428821
- CYC3 (holocytochrome c synthase CYC3): null, systematic mutation set PMID:28428821
- ECM30 (Ecm30p): null, systematic mutation set PMID:28428821
- EMP65 (Emp65p): null, systematic mutation set PMID:28428821
- GID12 (Gid12p): null, systematic mutation set PMID:28428821
- GIP3 (protein phosphatase regulator GIP3): null, systematic mutation set PMID:28428821
- GIS4 (Gis4p): null, systematic mutation set PMID:28428821
- GRS1 (glycine--tRNA ligase): null, systematic mutation set PMID:28428821
- GTR2 (Gtr2p): null, systematic mutation set PMID:28428821
- HAL5 (protein kinase HAL5): null, systematic mutation set PMID:28428821
- HEL2 (E3 ubiquitin-protein ligase HEL2): null, systematic mutation set PMID:28428821
- HIS7 (imidazoleglycerol-phosphate synthase): null, systematic mutation set PMID:28428821
- HTZ1 (histone H2AZ): null, systematic mutation set PMID:28428821
- LMO1 (Lmo1p): null, systematic mutation set PMID:28428821
- LRP1 (Lrp1p): null, systematic mutation set PMID:28428821
- MAK10 (Mak10p): null, systematic mutation set PMID:28428821
- MAK3 (peptide alpha-N-acetyltransferase MAK3): null, systematic mutation set PMID:28428821
- MIG1 (transcription factor MIG1): null, classical genetics PMID:29876685
- MLF3 (Mlf3p): null, systematic mutation set PMID:28428821
- NRP1 (Nrp1p): null, systematic mutation set PMID:28428821
- OPI7 (Dubious open reading frame; unlikely to encode a functional protein, based on available experimental and comparative sequence data; partially overlaps verified gene VID21/YDR359C): null, systematic mutation set PMID:28428821
- PTC6 (type 2C protein phosphatase PTC6): null, systematic mutation set PMID:28428821
- RBL2 (Rbl2p): null, systematic mutation set PMID:28428821
- RTC3 (Rtc3p): null, systematic mutation set PMID:28428821
- RTS1 (protein phosphatase 2A regulatory subunit RTS1): null, systematic mutation set PMID:28428821
- SAP155 (Sap155p): null, systematic mutation set PMID:28428821
- SAT4 (serine/threonine protein kinase SAT4): null, systematic mutation set PMID:28428821
- SGF29 (Sgf29p): null, systematic mutation set PMID:28428821
- SLX9 (Slx9p): null, systematic mutation set PMID:28428821
- SSZ1 (ribosome-associated complex protein SSZ1): null, systematic mutation set PMID:28428821
- SWC5 (Swc5p): null, systematic mutation set PMID:28428821
- TRF5 (non-canonical poly(A) polymerase TRF5): null, systematic mutation set PMID:28428821
- UBA3 (NEDD8-activating protein UBA3): null, systematic mutation set PMID:28428821
- UBC13 (E2 ubiquitin-conjugating protein UBC13): null, systematic mutation set PMID:28428821
- UBP15 (ubiquitin-specific protease UBP15): null, systematic mutation set PMID:28428821
- YAF9 (YEATS domain-containing protein YAF9): null, systematic mutation set PMID:28428821
- YMC2 (organic acid transporter): null, systematic mutation set PMID:28428821
- YMR031W-A: null, systematic mutation set PMID:28428821
- YNG2 (histone acetyltransferase YNG2): null, systematic mutation set PMID:28428821
- ZNF1 (DNA-binding domain containing protein): overexpression, classical genetics, increased growth relative to wt in the presence of 40 mM formic acid using spot assays, increased gr PMID:38708451

Phenotype: resistance to chemicals: increased (formic acid)
Parent terms: is a resistance to chemicals: increased
